HNRNPH3 (Homo sapiens): relations recorded in MSigDB transcription factor motif sets

HNRNPH3 has its expression controlled by FOXN1; LEF1; MAX; MYB; MYC; PPARA; YY1.